Organism: Homo sapiens
Source: Harmonizome dataset GO Biological Process Annotations 2025
Set type: biological process
Association: gene-biological process associations from curated gene annotations
Measurement: association by literature curation

Genes (102):
ANKLE1 AP5S1 AP5Z1 ARTN ASTE1 ATM AUNIP BLM BRCA1 BRCA2 CHD4 EID3 EPC1 ERCC4 ERCC5 EXD2 FAN1 FBH1 FEN1 GEN1 HELQ HTATSF1 HUS1 HUS1B INIP
INO80 INTS3 KAT5 KDM4D LRIG3 MBTD1 MCM8 MCM9 MEIOB MMS22L MORF4L1 MRE11 NABP1 NABP2 NSMCE1 NSMCE2 NSMCE3 NSMCE4A NUCKS1 PALB2 POGZ POLL POLN POLR1A POLR1B
PPP4C PSMD14 RAD50 RAD51 RAD51AP1 RAD51B RAD51C RAD51D RAD52 RAD54B RBBP8 RECQL RECQL4 RECQL5 REV3L RFWD3 RHNO1 RMI1 RMI2 RNF138 RNF169 RPA3 RPA4 SAMHD1 SEM1
SFPQ SFR1 SLF1 SLF2 SLX1A SLX4 SMC5 SMC6 SPIDR SWI5 SWSAP1 TONSL TOP3A TOPBP1 UBE2N UHRF1 WDR48 WRN XRCC2 XRCC3 XRCC5 XRCC6 YY1 ZFYVE26 ZGRF1
ZMYND8 ZSWIM7

Gene set: recombinational repair
A DNA repair process that involves the exchange, reciprocal or nonreciprocal, of genetic material between the broken DNA molecule and a homologous region of DNA. (Gene Ontology, GO_0000725)
Link: http://amigo.geneontology.org/amigo/term/GO:0000725
